Organism: Homo sapiens
Source: miEAA, NPInter mature

microRNAs (61):
- hsa-miR-1972
- hsa-miR-524-3p
- hsa-miR-2355-5p
- hsa-miR-431-3p
- hsa-miR-218-1-3p
- hsa-miR-200b-3p
- hsa-miR-412-3p
- hsa-miR-512-3p
- hsa-miR-936
- hsa-miR-302b-3p
- hsa-miR-200c-3p
- hsa-miR-520d-3p
- hsa-miR-302d-3p
- hsa-miR-26a-2-3p
- hsa-miR-452-3p
- hsa-miR-520f-3p
- hsa-miR-30e-3p
- hsa-miR-498-5p
- hsa-miR-3157-5p
- hsa-miR-139-3p
- hsa-miR-135a-3p
- hsa-miR-2278
- hsa-miR-10b-3p
- hsa-miR-891b
- hsa-miR-603
- hsa-miR-144-3p
- hsa-miR-379-3p
- hsa-miR-654-3p
- hsa-miR-514b-3p
- hsa-miR-374b-3p
- hsa-miR-3162-5p
- hsa-miR-1281
- hsa-miR-922
- hsa-miR-29b-1-5p
- hsa-miR-30a-3p
- hsa-miR-3152-3p
- hsa-miR-26b-3p
- hsa-miR-182-3p
- hsa-miR-653-5p
- hsa-miR-429
- hsa-miR-3174
- hsa-miR-122-3p
- hsa-miR-30c-1-3p
- hsa-miR-4318
- hsa-miR-532-3p
- hsa-miR-421
- hsa-miR-30d-3p
- hsa-miR-369-3p
- hsa-miR-1297
- hsa-miR-30b-3p
- hsa-miR-130a-3p
- hsa-miR-206
- hsa-miR-544a
- hsa-miR-20b-3p
- hsa-miR-568
- hsa-miR-23b-3p
- hsa-miR-23a-3p
- hsa-miR-1283
- hsa-miR-374a-3p
- hsa-miR-365a-3p
- hsa-miR-1206

microRNA set: ZYG11B
